Organism: Caenorhabditis elegans
Source: WormEnrichr library GO Biological Process GeneRIF Predicted zscore
Set type: genes predicted for the term from their co-expression with genes already linked to it

Genes (200):
act-2, ani-1, apc-1, ari-1.3, ari-1.4, aspm-1, B0205.1, B0205.9, bath-2, bath-42, bmk-1, brf-1, bub-3, C08F8.3, C49F5.6, C50B6.3, capg-2, ccep-97, cdc-5L, cdk-1, cdl-1, ced-9, ceh-83, cfim-2, citk-2,
crn-1, csn-1, ctf-4, cyb-1, cyk-4, D2030.8, ddx-17, dnj-11, dnj-23, dnsn-1, dpf-3, dpl-1, drp-1, drsh-1, dsb-2, dscc-1, dsh-2, dut-1, efl-1, emb-5, ergo-1, eri-1, eri-5, F10E9.3, F12F6.1,
F13A7.14, F19B10.10, F33D11.10, F40F8.11, F41G3.6, F56F11.4, fzy-1, gip-2, gld-3, glh-3, gon-4, hcf-1, hcp-1, hcp-4, hcp-6, hel-1, him-1, him-10, him-17, hira-1, hrpf-2, hsr-9, icp-1, ifet-1, imb-2,
ints-7, isw-1, jhdm-1, K02F6.7, kle-2, knl-1, let-49, lex-1, lin-35, lin-53, lin-54, lin-65, lmn-1, lrr-1, mbtr-1, mcm-10, mcm-2, mcm-3, mcm-4, mcm-5, mcm-6, mcm-7, meg-4, mei-1, mes-4,
mip-2, mis-12, mlh-1, mop-25.3, mre-11, mrg-1, mtr-4, mus-101, nasp-2, ndc-80, npp-10, npp-15, npp-18, npp-19, npp-2, npp-21, npp-23, npp-5, npp-8, orc-1, orc-4, orc-5, parp-2, pash-1, pcn-1,
pig-1, plk-1, pola-1, pold-1, pole-1, pri-1, prmt-9, prp-17, prp-19, R144.10, rad-51, rae-1, ran-1, rba-1, rfc-3, rga-3, rif-1.1, rnh-2, rnr-1, rnr-2, rpa-1, rpa-2, rpb-3, rtfo-1, scc-1,
set-21, set-24, sftb-1, skp-1, slc-17.2, smc-4, smc-5, sna-2, snpc-4, spd-2, spd-5, spt-16, sun-1, sut-6, swsn-2.2, swsn-6, swsn-7, syf-3, T05F1.2, T16G12.6, T19H12.2, T24D1.2, tba-1, tba-2, tbb-1,
tbg-1, tdp-1, tftc-3, tim-1, toe-2, top-2, tost-1, trcs-2, tsp-12, tyms-1, ubq-1, ubr-5, ulp-2, ung-1, vrk-1, W04D2.4, wapl-1, wdr-5.1, wee-1.3, Y106G6H.6, Y24F12A.1, Y37E11AL.3, zen-4, ZK1098.2, zyg-12

Set: spindle assembly checkpoint (GO:0071173)
